MP:0000488 abnormal intestinal epithelium morphology
Mus musculus, Enrichr library MGI Mammalian Phenotype 2017

Set type: genes associated with a phenotype

Genes (43):
Pglyrp1, Cbfa2t2, Ezr, Prkdc, Abcb1b, Runx1t1, Ighm, Epcam, B4galt1, Nherf1, Lepr, Il2, Vdr, Lep, Pls1, Ap1m2, Nkx2-3, Map3k14, Anxa1, Cyld, Il4ra, Ccne1, Pglyrp3, Ush1c, Foxl1,
Elf3, Tcf7l2, Myo5b, E2f4, Pik3cd, Retnlb, Ttll3, Klf4, Tff3, Lama5, Mycn, Pglyrp2, Ep300, Rag2, Il10, Krt8, Tlr2, Usp22
